Organism: Homo sapiens
Source: Enrichr library TargetScan microRNA 2017
Set type: predicted targets of a microRNA
Resource: http://www.targetscan.org/

Genes (1623):
AACS, AAK1, AAMDC, AARSD1, AATF, ABCA1, ABCA7, ABCA9, ABCC9, ABCD2, ABCE1, ABHD13, ABITRAM, ABL2, ABRA, ACADSB, ACAN, ACHE, ACP3, ACSF3, ACSL4, ACTC1, ACTL7A, ACTMAP, ACTR5,
ACVR1C, ACVR2B, ADAM10, ADAM11, ADAMTS15, ADAMTS4, ADAMTS5, ADARB2, ADCY1, ADCY2, ADCY6, ADGRG3, ADGRG4, ADI1, ADIPOQ, ADM2, ADO, ADORA3, ADRA1D, ADRA2A, ADSS2, AEN, AFAP1, AFF1, AFF2,
AFF3, AGFG1, AGMAT, AGO1, AGPAT3, AGTR2, AGTRAP, AHCTF1, AHCYL2, AK1, AKAP12, AKAP13, AKAP19, AKNA, AKT2, ALDH5A1, ALG1, ALG13, ALX4, AMER1, AMIGO2, AMMECR1L, AMOT, AMOTL1, ANAPC16,
ANAPC2, ANGPTL2, ANKFY1, ANKHD1, ANKIB1, ANKLE1, ANKMY2, ANKRD1, ANKRD29, ANKRD34C, ANKRD40, ANKRD45, ANKRD50, ANKRD52, ANKRD53, ANKRD6, ANO6, ANXA11, AP1G1, AP1S3, AP2B1, AP4S1, APAF1, APBA1, APBB2,
APH1B, APOBEC3F, APOE, APOLD1, APOOL, APP, AQP3, AQP4, ARHGAP11A, ARHGAP19, ARHGAP28, ARHGAP29, ARHGEF10, ARHGEF16, ARHGEF37, ARID2, ARK2C, ARL8B, ARMH3, ARPC1B, ARPC4, ARRDC1, ARSA, ARSB, ASB1,
ASB11, ASB7, ASCC1, ASCL4, ASIC1, ATAD2B, ATAD3C, ATG12, ATG13, ATG2B, ATG4B, ATP10D, ATP11A, ATP1B4, ATP2A2, ATP2A3, ATP2C1, ATP6V0B, ATP6V0E1, ATP6V1A, ATP8A1, ATP9A, ATPAF1, ATRN, ATXN1L,
B3GNT2, B3GNT6, B3GNT7, B4GALT1, B4GALT5, BAG1, BBS12, BCAP31, BCKDHB, BCL2L15, BCL2L2, BCL7B, BDNF, BDP1, BEAN1, BEND4, BEST3, BHLHE40, BLOC1S2, BLOC1S5, BMP8A, BMPR1A, BOK, BRF1, BTBD7,
BTF3L4, BTG3, C10orf67, C11orf68, C17orf107, C18orf54, C19orf12, C19orf47, C1QL2, C1QTNF6, C1RL, C20orf203, C2orf69, C3orf18, C3orf62, C5orf22, C6orf132, C9orf72, CA5B, CAB39L, CABLES1, CABLES2, CACFD1, CAMK1G, CAMKV,
CAPRIN1, CARD10, CARD11, CARD8, CATSPER2, CAV3, CAVIN1, CBFA2T2, CBX2, CBX5, CBX7, CCDC102A, CCDC107, CCDC12, CCDC141, CCDC30, CCDC40, CCDC71L, CCDC9B, CCND2, CCNDBP1, CCNG2, CCNK, CCNT2, CCNYL1,
CCR3, CCR6, CD2AP, CD300E, CD59, CD84, CD93, CDC14A, CDC25A, CDC25B, CDC42EP3, CDC42SE1, CDCA7L, CDH1, CDH12, CDH3, CDH5, CDHR3, CDK19, CDK2, CDK6, CDON, CDV3, CEBPA, CELF1,
CELF5, CENPF, CENPU, CENPV, CEP104, CEP135, CEP85, CERT1, CFAP251, CFAP53, CFLAR, CHM, CHRNA4, CHRNG, CHST12, CHST3, CHST6, CILK1, CIMAP3, CLCN6, CLCN7, CLDN10, CLEC4E, CLIP2, CLN8,
CLRN1, CLSPN, CMTM4, CMTM7, CMTR1, CNEP1R1, CNNM4, CNOT6L, CNTNAP2, COL19A1, COL4A3, COL4A4, COL5A1, COLGALT1, COQ5, CORO2A, CPLX3, CPNE5, CPOX, CPPED1, CPSF4, CPT1A, CPT2, CPTP, CRACR2A,
CRAMP1, CREB1, CREB5, CREBZF, CRIPTO, CRK, CRKL, CRLS1, CRTC3, CSMD3, CSNK1G1, CST3, CTDSP2, CTDSPL, CTF1, CTNNA3, CTNND2, CTNS, CTSO, CTXN1, CUL5, CWC27, CXADR, CXCL1, CXCL9,
CXorf38, CYB561D1, CYB5D1, CYCSP5, CYLD, CYP4F3, CYP4V2, CYYR1, DAB2IP, DACT1, DAGLA, DBN1, DCAF10, DCAF16, DCANP1, DCDC1, DCDC2, DCLRE1B, DCP1A, DCP2, DCUN1D1, DCUN1D2, DDA1, DDX52, DEFB132,
DENND1B, DENND5B, DEXI, DGAT1, DGKB, DGKD, DGKG, DIAPH1, DIDO1, DIP2A, DLG3, DLGAP3, DMAC1, DNAAF5, DNAH14, DNAH9, DNAJB12, DNAJB7, DNAJC18, DNAJC24, DNAJC3, DNAL1, DNASE1L1, DNMT3A, DOK6,
DOK7, DOP1A, DORIP1, DPF1, DPF3, DPH3, DPP9, DRAM1, DRP2, DSG2, DSTYK, DTD1, DTNBP1, DTX1, DUSP19, DUSP3, DUSP9, DVL3, DZIP1L, E2F3, EAF1, EBF3, ECE2, EDA, EDIL3,
EEPD1, EFR3B, EHD2, EHD3, EHD4, EIF4B, EIF5AL1, ELAPOR1, ELF4, ELL, ELL3, ELOA, ELOVL2, ELOVL5, EMC1, EMC8, EMP1, EMP2, ENGASE, ENKUR, ENTPD3, ENTREP3, EOLA1, EPB41L5, EPG5,
EPHA10, EPHA4, ERAS, ERC1, ERCC6, ERF, ERP44, ESYT1, ESYT2, ESYT3, ETF1, ETS1, EXOC5, EXPH5, EXTL1, EYA1, EYA2, F11R, FAABTP, FAM110C, FAM117B, FAM156A, FAM156B, FAM161B, FAM162A,
FAM163A, FAM169BP, FAM180A, FAM53B, FANCD2, FARP1, FASTKD4, FBXL18, FBXO32, FBXO45, FBXW11, FCF1, FCHO2, FCHSD2, FCRL2, FDX1, FECH, FGD4, FGF1, FGF7, FGFR1, FGFR4, FIBCD1, FKBP14, FLAD1,
FLT1, FLVCR1, FMNL2, FMNL3, FNBP1, FNBP1L, FNDC3B, FOSB, FOXJ1, FOXK1, FOXN4, FOXQ1, FOXR2, FPGT-TNNI3K, FREM2, FRMD4B, FRS2, FSD1L, FTO, FTSJ3, FURIN, FUT4, FUT5, FUT8, FUT9,
FXN, FZD5, FZD7, G6PC2, GAB1, GAB2, GALNT1, GALNT12, GALNT6, GALNT9, GAMT, GAN, GAREM2, GATA5, GATA6, GATAD2B, GATC, GATD1, GBGT1, GDF11, GDF9, GET4, GFPT2, GGA2, GHR,
GID8, GIT1, GIT2, GJA1, GJB4, GJC1, GK5, GLB1L3, GLCCI1, GLCE, GLDN, GLG1, GLIPR2, GMEB2, GNA12, GNA13, GNAI2, GNAI3, GNE, GNPDA2, GNPNAT1, GOLGA2, GOLGA6C, GOLGA8A, GOLGA8B,
GOLGB1, GOLM1, GORASP1, GOSR2, GPATCH4, GPKOW, GPR107, GPR158, GPR171, GPR180, GPRASP3, GPRC5C, GPRIN1, GPX6, GPX7, GRAMD4, GREB1, GREM1, GRHL1, GRID2IP, GRIK3, GRIN2A, GRIPAP1, GRK3, GRK6,
GRSF1, GRTP1, GSG1L, GSTCD, GSTM3, GTF2H5, GYS1, H6PD, HACE1, HADHB, HAUS2, HAUS6, HBEGF, HCAR1, HCAR3, HCN1, HDAC8, HDHD5, HELZ, HEMK2, HEPACAM, HERC3, HES2, HEY1, HGF,
HHEX, HIC1, HIF1AN, HIPK4, HMBOX1, HMBS, HMGCR, HNRNPL, HOMER2, HOXA5, HPGD, HPS1, HRH4, HS1BP3, HS3ST5, HSBP1L1, HSCB, HSD17B10, HSPA12A, HSPB7, HTR7, HUNK, HYAL1, HYAL3, HYCC1,
HYI, HYOU1, ICA1L, ICE2, ICMT, ID1, IDS, IFI16, IFI44L, IFT22, IGF2, IGF2BP3, IGF2R, IGFBP4, IGFBP5, IGSF8, IKZF1, IKZF4, IL13RA1, IL15RA, IL17RA, IL21R, IL22RA2, ILF3, ILRUN,
INF2, ING5, INO80D, INPP5E, INPPL1, INSR, INTS2, IP6K2, IPO7, IPO9, IQCE, IQGAP2, IRAG1, IRF4, IRGQ, IRS2, ITGA11, ITIH5, ITK, ITPKB, ITPR2, ITPR3, ITPRIPL2, JADE1, JADE3,
JMJD6, JPH3, JPH4, KANK2, KAT2B, KAT6A, KATNAL1, KBTBD12, KCNJ11, KCNJ12, KCNJ2, KCNJ6, KCNK10, KCNK3, KCTD20, KCTD7, KCTD9, KDM2A, KDM3B, KHNYN, KIAA0930, KIAA1671, KIF14, KIF1A, KIF1B,
KIF1C, KIF21A, KIF24, KIR2DL3, KLF12, KLF13, KLF15, KLF5, KLF9, KLHL23, KLHL8, KLK10, KLLN, KMT5B, KRAS, KREMEN1, KRTAP5-8, KSR1, KSR2, KY, LANCL1, LARP4B, LCE1F, LCOR, LDAF1,
LDLR, LEPROT, LFNG, LGALS9B, LGALS9C, LGR4, LHX2, LIFR, LILRB3, LINC02693, LINC02915, LINC03040, LITAF, LIX1, LMNB2, LMO4, LNPK, LONRF2, LPIN2, LPL, LPP, LRP11, LRP8, LRRC1, LRRC10B,
LRRC19, LRRC2, LRRC20, LRRC58, LRRC8A, LRRTM2, LSAMP, LSM11, LSM12, LTBP2, LTO1, LUC7L2, LUZP2, LY6E, LYN, LYNX1, LYPD3, LYPD5, LYRM2, LZTR1, LZTS1, MAB21L3, MACIR, MACROD2, MAFG,
MAFK, MALL, MAOA, MAP2K1, MAP3K13, MAP3K3, MAP3K9, MAPK8IP3, MAPK9, MAPKBP1, MAPRE3, MARCKSL1, MARVELD1, MATN1, MAVS, MBD1, MBD3, MBNL2, MCAM, MCTS1, MED12L, MED17, MED20, MED24, MEGF9,
MEP1A, MESD, METTL16, METTL17, METTL8, MFAP5, MFSD8, MGA, MGAT4A, MGLL, MGRN1, MIB1, MICB, MICOS10, MIGA1, MINAR1, MINDY2, MITF, MKNK1, MLLT6, MLX, MMAB, MMP13, MMP15, MMP2,
MN1, MOAP1, MON2, MPIG6B, MPPE1, MR1, MRE11, MRGPRX2, MRPL19, MRPL22, MRPL49, MRPS10, MRPS23, MRPS26, MSR1, MSRB3, MTFMT, MTMR10, MTMR9, MTUS2, MTX1, MTX3, MUC13, MUC20, MXD4,
MYBBP1A, MYBL1, MYCL, MYL6, MYO1B, MYO1C, MYO5C, MYO9B, MYORG, MYSM1, N4BP1, N4BP3, NACC1, NAIP, NANOS1, NANOS2, NATD1, NAV2, NAXD, NCAM2, NCAPH, NCF1, NDEL1, NEB, NEDD4,
NEK6, NEURL1B, NFAM1, NFATC1, NFATC3, NFATC4, NFE2L1, NFIB, NFYB, NIBAN1, NICN1, NIP7, NIPSNAP2, NKD1, NKX2-8, NLN, NMNAT1, NMT1, NMT2, NNAT, NNT, NOL12, NOL6, NOM1, NOS1AP,
NOS3, NOX4, NPAT, NPY1R, NR2C1, NR3C1, NR4A2, NRAS, NRIP3, NRK, NSD2, NSD3, NSRP1, NSUN4, NT5DC3, NTN1, NTRK2, NUCKS1, NUDT19, NUFIP1, NUGGC, NUP50, OAS2, ONECUT2, OPALIN,
OR51E1, ORAI2, OSBP, OSGEP, OTUD4, OTUD6A, OVOL1, OXSR1, P4HA1, PABPC1L2A, PABPC1L2B, PACC1, PADI2, PAFAH1B2, PAFAH2, PAG1, PALM, PAPSS2, PAQR3, PAQR4, PARVA, PATJ, PATL2, PBRM1, PCDH15,
PCDHA1, PCDHA10, PCDHA11, PCDHA12, PCDHA13, PCDHA2, PCDHA3, PCDHA4, PCDHA5, PCDHA6, PCDHA7, PCDHA8, PCDHA9, PCDHAC1, PCDHAC2, PCNT, PCSK6, PCSK9, PDCD2, PDE4C, PDE4D, PDE4DIP, PDE5A, PDE6B, PDE7B,
PDGFC, PDK3, PDK4, PDLIM3, PDLIM4, PDLIM5, PDP2, PDPR, PDSS1, PDXK, PDYN, PDZD2, PEAK1, PEG10, PEG3, PEX11G, PGAM5, PGPEP1, PHACTR2, PHAX, PHB1, PHC2, PHC3, PHF13, PHF21A,
PHF24, PHKA1, PHTF2, PI15, PICALM, PIK3AP1, PIK3C2A, PIK3C2G, PIK3CD, PIRT, PKIB, PKNOX1, PLA2G4F, PLAG1, PLAUR, PLCXD1, PLCXD3, PLEC, PLEK, PLEKHA5, PLEKHA8, PLEKHG2, PLEKHM3, PLIN4, PLOD3,
PLP2, PLXDC1, PLXNA2, PLXNA3, PLXNA4, PLXND1, PM20D2, PMEPA1, PMM1, PMPCB, PNKD, PNMA2, PNPLA1, PNPT1, POFUT2, POLR2D, POLR2E, POLR3G, POU2F2, PPARA, PPIE, PPIF, PPIL1, PPM1E, PPM1F,
PPP1R12B, PPP1R15B, PPP1R2, PPP1R3D, PPP2R1B, PPP3CA, PPP6C, PPP6R1, PPP6R3, PRAMEF13, PRAMEF14, PRC1, PRCD, PRDM12, PRDM15, PRICKLE1, PRKAA2, PRKCA, PRKN, PRKX, PRLR, PRMT8, PRND, PROS1, PRR11,
PRRX1, PRUNE2, PSAPL1, PSEN1, PSMB11, PTBP1, PTBP2, PTCH2, PTDSS1, PTGDR2, PTGER3, PTGFR, PTGIS, PTGS1, PTP4A1, PTPMT1, PTPN3, PTPN7, PTPRCAP, PTPRO, PTPRT, PTPRU, PTS, PVR, PXN,
PYCR3, PYDC1, PYGO2, QDPR, QKI, QNG1, RAB11A, RAB11FIP1, RAB11FIP4, RAB26, RAB2B, RAB34, RAB3B, RAB3GAP2, RAB40C, RABEP1, RABL6, RAD51, RAPH1, RARG, RASAL1, RASGRP4, RASL11B, RASSF2, RBAK,
RBBP4, RBL1, RBM15B, RBM19, RBM33, RBM38, RBM47, RBM8A, RBMS2, RBMS3, RC3H1, RC3H2, RDH8, REC8, RECQL5, REEP6, REL, RELA, RELT, REXO1L1P, RFX1, RGL1, RHCG, RHO, RHOF,
RHOG, RIMKLB, RIMS3, RINL, RIOX2, RIPK4, RNASE6, RNF169, RNF17, RNF187, RNF222, RNPEPL1, RPL27A, RPL28, RPL36A, RPL37, RPL7L1, RPP14, RPRML, RPS24, RPS6KA3, RPS6KL1, RPTN, RREB1, RRP15,
RSPO2, RTF1, RTL10, RTL4, RTL6, RUNX2, RYK, RYR3, S100A7A, S100B, S1PR2, S1PR3, SAMD12, SAR1B, SARM1, SARNP, SART3, SAT2, SBNO1, SCAI, SCAMP4, SCN1A, SCN2A, SCN3A, SCN4A,
SCN4B, SCN9A, SDAD1, SDC1, SDE2, SDK2, SDR9C7, SEC11A, SEC14L5, SEC22A, SEC24D, SEC62, SEMA5A, SEMA6C, SENP2, SENP5, SEPTIN11, SEPTIN2, SEPTIN3, SEPTIN9, SERINC2, SERPINB9, SETBP1, SETD1A, SFXN1,
SGCD, SGMS2, SGPL1, SGSM1, SGTB, SH2D1B, SH3BGRL2, SH3BP2, SH3PXD2A, SH3PXD2B, SH3RF3, SHC3, SHE, SHISA6, SHISA7, SHISA9, SHISAL1, SHROOM4, SIDT2, SIGLEC12, SIGLEC14, SIM1, SIM2, SIRPB1, SIRT3,
SIX1, SKA2, SKI, SLAIN1, SLAIN2, SLC12A2, SLC12A3, SLC1A2, SLC24A4, SLC25A15, SLC25A42, SLC25A48, SLC25A53, SLC26A1, SLC26A10P, SLC27A1, SLC2A10, SLC2A12, SLC2A13, SLC2A3, SLC30A3, SLC35D1, SLC35E1, SLC35E2A, SLC35E4,
SLC35F5, SLC36A1, SLC37A2, SLC38A10, SLC38A12, SLC38A2, SLC39A3, SLC39A9, SLC41A1, SLC44A2, SLC4A8, SLC5A12, SLC6A15, SLC6A20, SLC7A13, SLC7A14, SLC7A7, SLC8A1, SLC8B1, SLC9A2, SLIT1, SLITRK2, SLITRK4, SLK, SLMAP,
SMAD2, SMAD5, SMAP1, SMARCC1, SMC1A, SMCO1, SMCR8, SMG6, SMIM12, SMOC1, SMPX, SMYD5, SNN, SNRNP25, SNRNP48, SNTB1, SNTB2, SNX1, SNX13, SNX8, SOCS4, SOCS5, SORCS1, SORT1, SOX10,
SOX11, SP1, SP7, SPECC1L, SPIRE1, SPOPL, SPRED1, SPRYD4, SPTBN1, SPTBN2, SRC, SRCIN1, SRD5A3, SRPK3, SRSF1, SRSF10, SRSF2, SS18, SSH1, SSTR1, SSTR2, SSTR3, SSX2IP, ST18, ST3GAL1,
ST8SIA1, ST8SIA4, STAC, STAMBP, STARD4, STAT5A, STAT5B, STIM1, STK25, STK26, STK38L, STMP1, STX18, STX3, SULF1, SUSD5, SUSD6, SUV39H1, SV2B, SYN2, SYN3, SYNGR1, SYNJ2BP, SYS1, SYT12,
SYT9, SYTL5, SZT2, TAC4, TACC1, TACR2, TADA2B, TAF7L, TAOK1, TBC1D1, TBC1D13, TBC1D30, TBX15, TBX19, TBX5, TCAIM, TCF12, TCF20, TCF21, TCF24, TCF3, TCF4, TCHP, TCTA, TEC,
TENM1, TENM4, TENT5C, TESMIN, TET3, TEX14, TEX19, TFAP4, TFDP2, TFF3, TGDS, THAP6, THSD4, TIGAR, TIGD6, TIMM8A, TIPE1, TKFC, TMED10, TMED7, TMEM106A, TMEM106B, TMEM106C, TMEM108, TMEM117,
TMEM120B, TMEM121, TMEM127, TMEM128, TMEM154, TMEM192, TMEM245, TMEM25, TMEM263, TMEM33, TMEM37, TMEM47, TMEM59L, TMEM61, TMEM63A, TMEM63C, TMPRSS13, TMTC1, TMTC3, TNFRSF10B, TNFRSF13B, TNFRSF19, TNFRSF9, TNNI3K, TNRC6B,
TNRC6C, TNS1, TOP1, TOR1AIP2, TOR4A, TOX4, TP53INP2, TPI1, TPM3, TPMT, TPP1, TPPP3, TPX2, TRA2B, TRAF3, TRAK1, TRAM2, TRERF1, TRIB3, TRIM10, TRIM13, TRIM14, TRIM15, TRIM23, TRIM25,
TRIM45, TRIM63, TRIM66, TRMT10B, TRMT2B, TRMT61A, TRMT9B, TRPC1, TRPM7, TSHZ2, TSHZ3, TSPAN11, TSPAN14, TSPEAR, TTC39C, TTC8, TTLL2, TTPAL, TUSC2, TXLNA, TXLNB, TXN2, TXNDC5, TYSND1, UBE2G2,
UBN2, UBTD2, UBXN1, UBXN10, UBXN2B, UCK2, ULK2, UPK3B, USP28, USP53, USP54, USP9X, UTP25, UTY, UVRAG, UXS1, VAMP3, VAMP4, VANGL1, VANGL2, VAPB, VASN, VAT1L, VHL, VIL1,
VMA21, VPS13C, VPS26A, VPS33A, VPS36, VPS37B, VPS37C, VPS53, VSTM4, VWA1, VXN, WBP2NL, WDR31, WDR35, WDR76, WDR82, WDR91, WHAMM, WNK3, WNT2, WSCD2, WWC1, WWC2, WWC3, XIAP,
XKR3, XPOT, XPR1, XRCC2, XXYLT1, YAP1, YWHAZ, ZAR1, ZBED2, ZBED3, ZBED4, ZBTB3, ZBTB33, ZBTB34, ZBTB40, ZBTB41, ZBTB44, ZBTB7C, ZBTB8A, ZC2HC1A, ZC3HAV1, ZCCHC24, ZDHHC2, ZDHHC3, ZEB2,
ZFAND3, ZFP30, ZFR2, ZMIZ1, ZMPSTE24, ZMYM1, ZNF106, ZNF142, ZNF24, ZNF264, ZNF304, ZNF331, ZNF33A, ZNF346, ZNF347, ZNF365, ZNF395, ZNF398, ZNF431, ZNF445, ZNF449, ZNF45, ZNF469, ZNF471, ZNF501,
ZNF507, ZNF516, ZNF518A, ZNF532, ZNF555, ZNF583, ZNF592, ZNF620, ZNF655, ZNF697, ZNF70, ZNF704, ZNF708, ZNF75D, ZNF785, ZNF84, ZNF850, ZNRF1, ZSCAN2, ZSCAN22, ZSCAN29, ZSWIM6, ZZEF1

Set: hsa-miR-3622a-5p
